Myeloid cell, Peripheral blood, Head And Neck Squamous Cell Carcinoma
Homo sapiens, CellMarker 2.0

Cell Ontology: CL:0000763
Papers: Immune Landscape of Viral- and Carcinogen-Driven Head and Neck Cancer. Immunity 2020 (PMID 31924475)
Tissue: Peripheral blood
Condition: Head And Neck Squamous Cell Carcinoma

Marker genes (2):
- FCGR3A (Fc gamma receptor IIIa): experiment (PMID 31924475)
- LYZ (lysozyme): experiment (PMID 31924475)
